negative regulation of B cell activation
Homo sapiens, Harmonizome dataset GO Biological Process Annotations 2025

Any process that stops, prevents, or reduces the frequency, rate or extent of B cell activation. (Gene Ontology, GO_0050869)

Link: http://amigo.geneontology.org/amigo/term/GO:0050869
Set type: biological process
Association: gene-biological process associations from curated gene annotations
Measurement: association by literature curation

Genes (21):
LAPTM5, INHBA, SFRP1, TNFRSF13B, MNDA, RC3H1, CTLA4, BANK1, INHA, CDKN2A, SAMSN1, FCGR2B, IL10, CD300A, ID2, TYROBP, TNFAIP3, FOXJ1, TNFRSF21, ATM, PARP3
